phosphorylase kinase regulator activity
Bos taurus, Gene Ontology annotations

Modulation of the activity of the enzyme phosphorylase kinase.

Identifier: GO:0008607
Parent terms: is a protein kinase regulator activity
Aspect: molecular function
Evidence codes: IEA electronic annotation

Genes annotated directly (1):
- PRKAG2 (protein kinase AMP-activated non-catalytic subunit gamma 2): enables, IEA
